Organism: Homo sapiens
Source: CellMarker 2.0
Tissue: Undefined
Condition: Hepatocellular Cancer

Marker genes (1):
- CD8A (CD8 subunit alpha): reported as CD8; experiment (PMID 24056784)

Cell type: T cell, Undefined, Hepatocellular Cancer
Cell Ontology: CL:0000084
Papers: Margin-infiltrating CD20(+) B cells display an atypical memory phenotype and correlate with favorable prognosis in hepatocellular carcinoma. Clinical cancer research : an official journal of the American Association for 2013 (PMID 24056784)
